Gene list: octopamine biosynthetic process (GO:0006589)
Species: Drosophila melanogaster
Database: FlyEnrichr library GO Biological Process GeneRIF Predicted zscore
Set type: genes predicted for the term from their co-expression with genes already linked to it

Genes (119):
RabX4, Tace, sgg, shep, Nep1, alphaSnap, Pka-C1, eIF4EHP, 5-HT2B, Atg1, cpo, Pde6, Octalpha2R, sNPF, Sema1a, shakB, dnc, miple1, lap, 5-HT1A, Pur-alpha, tau, beat-Ia, Sxl, nSyb,
pHCl-1, unc-104, cpx, Neto, Pdfr, Shal, elav, List, Nep3, Rbp, Syt4, Ggamma1, Galphao, stmA, Rab3, 2mit, mGluR, Nrx-1, Nlg3, side, Ace, toy, Tob, comt, CaMKII,
FMRFaR, 5-HT7, Dop1R2, Dh44-R1, bchs, TkR86C, dlg1, Actbeta, Pdp1, Blimp-1, Ae2, AstA-R1, wit, tow, bun, shi, rut, pre-mod(mdg4)-AD, rg, cmpy, Cow, Cds, fred, sr, sns,
csw, mei-P26, robo3, Rbfox1, futsch, fwe, ps, jeb, ths, Schip1, nwk, Syn, Hs3st-A, Alk, Tusp, brp, AstC-R2, Plc21C, Nf1, rdgB, pan, Syt1, Aplip1, Lrp4, Dap160,
Snap25, Hs3st-B, Cadps, Lar, Appl, Drep3, Gfrl, Lis-1, Rh7, Sik2, unc-13, mbl, Ten-a, Sh, Dop1R1, Nlg2, Dscam2, Oamb, CASK
